Organism: Rattus norvegicus
Source: Gene Ontology annotations
Aspect: biological process
Further genes annotated only to more specific terms: 418
Evidence codes: IEA electronic annotation; ISO sequence orthology

Genes annotated directly (2):
- Ar (androgen receptor): acts upstream of or within, ISO
- Nipbl (NIPBL, cohesin loading factor): involved in, IEA; ISO

GO term: regulation of developmental growth
Any process that modulates the frequency, rate or extent of developmental growth.
Identifier: GO:0048638
Parent terms: is a regulation of growth; is a regulation of developmental process
Regulates: regulates developmental growth
Child terms with annotated genes: regulation of synaptic assembly at neuromuscular junction (9); regulation of axon extension (105); regulation of multicellular organism growth (85); regulation of skeletal muscle tissue regeneration (18); regulation of organ growth (139); regulation of skeletal muscle tissue growth (8); positive regulation of developmental growth (239); negative regulation of developmental growth (123); regulation of collateral sprouting (25); regulation of sprouting of injured axon (6); regulation of unidimensional cell growth (1); regulation of branch elongation involved in ureteric bud branching (3); regulation of chondrocyte hypertrophy (1); regulation of dendrite extension (38); regulation of trophectodermal cell proliferation (2); regulation of epithelium regeneration (6); regulation of cardiac muscle tissue regeneration (2); regulation of antral ovarian follicle growth (2)
